Compound: PMID16460935C28
Species: Homo sapiens
Database: Probes & Drugs

Targets (5):
- C1S (complement C1s): inhibitor; biochemical pActivity 8.0
- F10 (coagulation factor X): biochemical pActivity 4.94
- PRSS1 (serine protease 1): biochemical pActivity 5.85
- PRSS2 (serine protease 2): biochemical pActivity 5.85
- PRSS3 (serine protease 3): biochemical pActivity 5.85
